Organism: Aspergillus nidulans FGSC A4
Source: Gene Ontology annotations
Aspect: molecular function
Evidence codes: IBA biological aspect of ancestor; IEA electronic annotation

Genes annotated directly (1):
- yvc1 (protein yvc1): enables, IEA

Genes annotated directly: enables, IBA; IEA (5):
ANIA_08069, ANIA_00229, ANIA_06071, ANIA_02880, ANIA_10056

GO term: calcium-activated cation channel activity
Enables the transmembrane transfer of an inorganic cation by a channel that opens when a calcium cation has been bound by the channel complex or one of its constituent parts.
Identifier: GO:0005227
Synonyms: calcium activated cation channel activity
Parent terms: is a monoatomic ion-gated channel activity; is a ligand-gated monoatomic cation channel activity
